Organism: Homo sapiens
Source: singleCellBase
Tissue: Heart

Markers, PMID 31835037 (36):
CD36, HSPG2, FABP4, ICAM2, COL4A2, GNG11, A2M, CD93, COL4A1, ESAM, CLEC14A, C1orf54, APLNR, EGFL7, TMSB4X, S100A16, PECAM1, CALM1, CDH5, CD34, TCF4, GMFG, CLDN5, TM4SF18, RAMP2,
CC, VAMP5, TCIM, PCDH17, COL15A1, IGFBP3, IL32, PRND, NHERF2, FABP5, CAV1

Markers, PMID 32227090 (2):
ABCC9, KCNJ8

Markers, PMID 32403949 (5):
DLC1, EPS8, FRMD3, NR2F2-AS1, PLA2G5

Markers, PMID 32698686 (2):
- ENPEP (glutamyl aminopeptidase)
- NOTCH3 (notch receptor 3)

Markers, PMID 32698686 (2):
COX4I2 ENPEP

Cell type: Pericytes, Heart
Subtypes: Endothelium/pericytes; Pericytes1; Pericytes2
Papers: A Spatiotemporal Organ-Wide Gene Expression and Cell Atlas of the Developing Human Heart | The ACE2 expression in human heart indicates new potential mechanism of heart injury among patients infected with SARS-CoV-2 | Transcriptional and Cellular Diversity of the Human Heart | Single-Cell Transcriptomic Profiling of Vascular Smooth Muscle Cell Phenotype Modulation in Marfan Syndrome Aortic Aneurysm
